ameloblast degeneration
Mus musculus, Mouse Genome Informatics, Mammalian Phenotype annotations of single-gene genotypes

a retrogressive impairment of function or destruction of the epithelial cells of the inner later of the enamel organ of the developing tooth

Identifier: MP:0000129
Synonyms: degeneration of ameloblasts
Parent terms: is a abnormal ameloblast morphology

Genes whose perturbation gives this phenotype (4):
- Agpat2 (1-acylglycerol-3-phosphate O-acyltransferase 2): Agpat2<Gt(OST438470)Lex>/Agpat2<Gt(OST438470)Lex> PMID:21051554
- Msx2 (msh homeobox 2): Msx2<tm1Rilm>/Msx2<tm1Rilm> PMID:10742104
- Nfe2l2 (nuclear factor, erythroid derived 2, like 2): Nfe2l2<tm1Mym>/Nfe2l2<tm1Mym> PMID:15265007
- Tgfb1 (transforming growth factor, beta 1): Tgfb1<tm1(Tgfb3)Kul>/Tgfb1<tm1(Tgfb3)Kul> PMID:24056369
